RIOK1 (RIO kinase 1)
Homo sapiens, KEA3, HIPPIE library

Content: binding partners from HIPPIE

Interacting proteins (408):
AATF ABCF1 ABT1 ACAA2 ACLY ACTB ACTG1 ACTR1A ACTR1B AGO2 AIMP1 AP1M1 AP2M1 APP ARCN1 ASF1B ATP5F1A AURKA BAG1 BRIX1 BUB3 BYSL C1orf35 C1QBP CAD
CAND1 CBR1 CBR3 CCDC6 CCDC86 CCT2 CCT3 CCT4 CCT7 CCT8 CDC5L CDC73 CHD3 CIRBP CLNS1A CLTC CPS1 CPSF7 CRBN CSDE1 CSE1L CSNK2A1 DAP3 DARS1 DDX1
DDX17 DDX21 DDX27 DDX28 DDX3X DDX3Y DDX49 DDX5 DDX50 DDX54 DDX55 DDX56 DHX15 DHX30 DHX36 DHX57 DHX9 DIMT1 DKC1 DNAJA1 DNAJC9 DRG1 DYNC1H1 EBNA1BP2 EEF1A1
EEIG2 EFTUD2 EGFR EGLN3 EIF2B4 EIF2S1 EIF2S2 EIF2S3 EIF3A EIF3E EIF3L EIF4A1 EIF4A3 ELAVL1 EMC2 ENO1 EPRS1 ERI1 ESF1 ESRP2 EXOSC10 FAM111B FAM177A1 FARP2 FAS
FBXO6 FBXW7 FLNA G3BP1 G3BP2 GAN GAPDH GAR1 GCN1 GNL2 GNL3 GRSF1 GRWD1 GSTM3 GTF2I GTPBP4 H1-0 H1-10 H1-2 H1-3 H1-4 H1-5 H2AZ1 H2AZ2 H2BC11
H2BC12 H2BC13 H2BC14 H2BC15 H2BC17 H2BC18 H2BC21 H2BC3 H2BC5 H2BC9 HDAC1 HNRNPA0 HNRNPA1 HNRNPA2B1 HNRNPA3 HNRNPAB HNRNPD HNRNPDL HNRNPF HNRNPH2 HNRNPH3 HNRNPK HNRNPM HNRNPR HNRNPU
HNRNPUL1 HNRNPUL2 HSP90AA1 HSP90AB1 HSPA5 HSPA6 HSPA9 HSPD1 IARS1 IFIT1 IFIT2 IFIT3 IFIT5 IGF2BP1 IGF2BP3 ILF2 ILF3 IMP4 IPO7 IQGAP1 KDM1A KIF11 KPNB1 KRR1 KRT1
LACTB LARS1 LDHA LDHB LSM6 LTA4H LUC7L LUC7L2 LUC7L3 LYAR MACROH2A1 MAGOH MARS1 MCM3 MCM6 MED20 MED23 MED4 METTL18 MRPL1 MRPL11 MRPL19 MRPL22 MRPL3 MRPL38
MRPL54 MRPS5 MRPS7 MRPS9 MSH6 MSI2 MUS81 MYH9 NAMPT NAT10 NEK4 NGDN NIFK NONO NOP16 NSUN2 NTAQ1 NTRK1 NUCLEOLIN PABPC1 PABPC1P2 PAN2 PAXBP1 PCBP1 PDHA1
PES1 PHAX PHGDH PKM PLPPR1 POC1A POLD1 POLR1C POLR3B POP1 PPAN PPP2CA PPP2CB PPP2R1A PRDX1 PRKDC PRMT5 PRPF19 PRPF3 PRPF4 PRPF6 PSMC1 PSMD3 PTBP1 PTCD1
PUM1 PURA PURB QARS1 RAB35 RARS1 RASA1 RBBP7 RBFOX1 RBM19 RBM26 RBM39 RBM4 RBMX RC3H1 RCC2 REPIN1 REXO4 RNF31 RPL10 RPL10A RPL10L RPL11 RPL12 RPL13
RPL13A RPL14 RPL15 RPL17 RPL18 RPL18A RPL19 RPL21 RPL22 RPL23 RPL23A RPL24 RPL26 RPL26L1 RPL27A RPL28 RPL29 RPL3 RPL30 RPL31 RPL32 RPL35 RPL36 RPL36A RPL36AL
RPL38 RPL4 RPL5 RPL7 RPL7L1 RPL8 RPLP0 RPLP2 RPP30 RPP40 RPS10 RPS11 RPS13 RPS14 RPS15 RPS15A RPS16 RPS19 RPS2 RPS20 RPS23 RPS27A RPS3 RPS3A RPS4X
RPS5 RPS6 RPS7 RPS8 RPSA RRP1 RRP15 RSL1D1 RTCA RTCB RUVBL2 SART3 SDAD1 SERBP1 SETD7 SF3B1 SF3B2 SF3B3 SF3B4 SFPQ SHMT2 SMARCA5 SMC3 SMC4 SMU1
SNRNP200 SNRNP70 SNRPA SNRPA1 SNRPB SNRPB2 SNRPD2 SNRPE SNRPN SNURF SNW1 SRP14 SRSF1 SRSF2 SRSF3 SRSF4 SRSF5 SRSF6 SRSF7 SRSF9 SSB STAU2 STRAP SUCLG2 SUMO2
SUPT16H SURF6 SYNCRIP TCP1 TFB1M TFIP11 TINAGL1 TOE1 TRA2B TRIM25 TRIM56 TRIP13 TRPM5 TSLIG3B TUBA1A TUBA4A TUBB4B TUFM U2AF1 UBE2A UBE2M UBL4A UPF1 WDR77 XPO1
XPOT XRN1 YBX1 YWHAB ZC3HAV1 ZCCHC8 ZGPAT ZNFX1
